microRNA set: INHBE
Species: Homo sapiens
Database: miEAA, miRTarBase mature

microRNAs (2):
hsa-miR-335-5p, hsa-miR-98-5p
